# FOXA2 (forkhead box A2) (part 9 of 11)

Organism: Homo sapiens
Source: UniBind robust binding sites
Method: ChIP-seq peaks with a well-placed motif match, within 1000 bases of a transcription start site; from most of the collection's experiments

Genes with a site, most supported first, continued:
BBS1, RNU7-23P, SYT12, KDM2A, ANKRD13D, SSH3, AP001885.2, POLD4, AP003419.2, RAD9A, AIP, MIR6752, AP003385.3, ENSG00000254883, FAM86C2P, UNC93B1, NDUFS8, GLTC1, CHKA, ENSG00000255236, ENSG00000250508, AP003071.4, AP000439.3, FGF19, DNAJB6P5,
AP003555.1, FADD, MIR548K, AP001271.1, SHANK2-AS1, DHCR7-DT, ENSG00000254924, KRTAP5-14P, AP003498.1, ENSG00000255296, AP000593.4, ART2BP, P2RY2, LOC124902709, AP002761.4, RAB6A, PAAF1, COA4, UCP2, AP003717.4, ENSG00000280269, P4HA3-AS1, ENSG00000255444, ENSG00000278879, RPL31P46,
XRRA1, OR2AT2P, OR2AT4, SNORD15B, ENSG00000255326, AP003168.2, THAP12, TSKU-AS1, ACER3, PAK1, AQP11, RNU6-126P, ENSG00000288393, AP003086.2, AP002768.1, ENSG00000255014, PRCP, ENSG00000255541, CCDC90B, CCDC89, ENSG00000254699, HIKESHI, CCDC81, ENSG00000278989, ENSG00000271318,
OR7E2P, ENSG00000254582, ENSG00000283412, LINC02711, AP005436.3, ENSG00000279045, UBTFL10, ENSG00000279299, ENSG00000280093, ENSG00000278892, AP003969.1, ENSG00000279684, SNORD6, SNORA32, SNORA25, ENSG00000227593, PANX1, MIR548L, AP000786.1, ENSG00000280167, AP002383.2, RNA5SP345, AP003066.1, ENSG00000255039, ENSG00000254555,
PGR, ENSG00000282728, MMP7, ENSG00000225678, RNU7-159P, LINC02552, CARD18, AP000813.1, ENSG00000254811, LOC100422300, CWF19L2, METTL5P4, ENSG00000254890, LINC02715, MIR4491, RNU2-60P, ENSG00000235286, ENSG00000254949, C11orf52, ENSG00000230911, ENSG00000271025, RPS6P16, LINC02763, ENSG00000212397, AP003100.2,
ZBTB16, LOC124902825, CADM1, AP000462.1, LOC124902826, ENSG00000256717, ENSG00000279771, ENSG00000239600, BUD13, LNC-RHL1, ENSG00000254678, PCSK7, BACE1-AS, DSCAML1, IL10RA, MPZL2, ENSG00000280032, AP004609.3, HINFP, LOC124900316, ENSG00000254590, ENSG00000254892, ENSG00000289553, NECTIN1-AS1, LINC02744,
TRIM29, GRIK4, ENSG00000232460, MIR125B1, MIRLET7A2, AP000755.2, AP000926.2, SCN3B, OR10G6, OR10G7, ENSG00000186268, OR8G3, FYRD1, VSIG2, MSANTD2, MSANTD2-AS1, ROBO3, HEPN1, AP001007.3, CHEK1, CDON, AP000821.1, FOXRED1, SRPRA, TIRAP,
ETS1, ENSG00000288975, PRDM10, PRDM10-DT, APLP2, LINC02873, ENSG00000224795, ENSG00000224700, ENSG00000279711, OPCML, AP004606.1, B3GAT1-DT, ENSG00000285735, SLC6A12-AS1, LOC102723544, AC007406.5, KDM5A, AC006205.1, RPS4XP14, ENSG00000151067, AC005344.1, CACNA1C-AS4, ENSG00000256721, AC005293.1, LOC124902860,
TEAD4, CCND2, ENSG00000285901, FGF23, ENSG00000256748, AKAP3, ENSG00000255639, GALNT8, GAU1, AC006063.1, ENSG00000256417, AC007848.2, ENSG00000255983, RPL31P10, AC006064.1, ENSG00000285238, ZNF384, ENSG00000289303, CDCA3, USP5, ATN1, CD163, ENSG00000284522, FOXJ2, ENSG00000284697,
FAM66C, FAM86FP, AC092745.5, ENSG00000256589, CLEC6A, PHC1, AC006581.2, ENSG00000255776, LINC00612, A2M-AS1, LOC105369728, ENSG00000291107, CD69, CLEC2A, ENSG00000255734, ENSG00000290036, EIF2S3B, YBX3, PRR4, PRH1, TAS2R12P, PRH2, TAS2R20, TAS2R64P, ENSG00000291182,
TAS2R30, SMIM10L1, ETV6, RNU6-545P, RPL19P17, DDX47, AC022276.1, GRIN2B, RNU6-491P, ENSG00000255749, RN7SKP134, GUCY2C, AC010168.2, H2AJ, ENSG00000289909, WBP11, C12orf60, AC007655.2, ERP27, RNU6-251P, ENSG00000256134, SLC15A5, MGST1, ENSG00000256756, PLCZ1,
AC087242.1, ENSG00000255909, ENSG00000256879, SLCO1C1, RECQL, GOLT1B, RNU1-149P, ENSG00000250166, SOX5-AS1, ENSG00000278969, ENSG00000255921, AC023510.1, RNU4-67P, AC022509.5, ENSG00000256640, TM7SF3, AC092747.4, RNU4-54P, ENSG00000244712, FAR2, AC009318.4, LINC02386, AC068792.1, RPLP2P4, ENSG00000257852,
RNU6-494P, LOC100420981, AC084824.3, PKP2, RNA5SP358, AC121334.3, ENSG00000260943, LINC02400, LOC101929308, ENSG00000257376, ENSG00000257164, LINC02402, AC012038.2, EEF1A1P17, PUS7L, IRAK4, AC025253.2, NELL2, AC009248.2, ARID2, ENSG00000289229, RPL13AP21, SLC38A1, AC025031.3, ENSG00000278896,
ENSG00000257906, VDR, AC121338.2, RPL37P19, ZNF641, AC090115.1, ENSG00000257763, ENSG00000197376, SNORA2A, KANSL2, DDX23, ARF3, ENSG00000272822, KMT2D, KCNH3, AC020612.4, BCDIN3D, AQP6, COX14, AC074032.1, RNU6-769P, RNU6-1273P, RNU6-199P, DAZAP2, BIN2,
SLC4A8, AC068987.1, ATG101, AC025259.1, KRT87P, KRT6A, KRT72, KRT73-AS1, KRT78, ENSG00000241146, TNS2-AS1, EIF4A1P4, ENSG00000257808, ESPL1, MYG1, MYG1-AS1, MAP3K12, ENSG00000285692, CALCOCO1, HOXC13, HOXC13-AS, AC012531.1, MIR615, AC023794.5, NFE2,
RN7SL744P, GTSF1, PPP1R1A, AC079310.1, ENSG00000270858, OR9K1P, OR9K2, OR6C75, OR6C71P, OR6C76, OR6C70, ENSG00000290754, GDF11, AC073487.1, ENSG00000257390, DNAJC14, TMEM198B, IKZF4, AC034102.4, ZC3H10, MYL6, SMARCC2, CS, ENSG00000257303, AC073896.3,
ENSG00000144785, CNPY2, IL23A, GLS2, ENSG00000285528, PTGES3, NACA, AC026120.3, NXPH4, MIR6758, B4GALNT1, CYP27B1, ENSG00000257159, ENSG00000222210, ENSG00000257288, RNU6-871P, MON2, AC048341.2, RPL14P1, RXYLT1, SRGAP1, AC020611.2, AC078962.3, AC135895.1, AC107308.1,
MIR6074, ENSG00000225422, CAND1, LINC02420, SAXO6, ENSG00000251301, ENSG00000256917, CPM, FRS2, AC078922.1, AC092881.2, ENSG00000289283, AC025575.2, LOC124902964, RAB21, TRHDE, ENSG00000236333, ENSG00000257723, LINC02445, AC136188.1, LINC02882, KCNC2, AC011611.2, RN7SKP172, LINC02464,
AC138331.1, LINC02424, OTOGL, AC089998.2, RPL6P25, LOC124900326, LOC107984536, LRRIQ1, TSPAN19, ALX1, LOC100129589, AC016993.1, ENSG00000258179, RPS4XP15, TMTC3, CEP290, ENSG00000289384, LOC105369885, LOC100287355, LINC02458, ATP2B1-AS1, RNA5SP365, ENSG00000289605, AC025164.2, RPL21P106,
LINC02391, ENSG00000205056, ENSG00000257252, ENSG00000258271, AC012464.2, PLXNC1-AS1, LNCHR1, NR2C1, LOC100287148, ENSG00000257666, METAP2, CCDC38, AMDHD1, ENSG00000289949, ENSG00000287454, SLC9A7P1, SLC25A3, AC069437.1, RNA5SP366, AC078916.1, ENSG00000279148, ENSG00000280088, ENSG00000290571, ENSG00000257489, ENSG00000257803,
SLC5A8, ARL1, AC063948.1, RNA5SP367, CHPT1, RNU6-101P, AC084398.2, PAH, AC026108.2, AC068643.1, LINC02401, ENSG00000257681, TDG, ENSG00000288744, HCFC2, NFYB, EID3, C12orf75, ABTB3, PRDM4-AS1, ENSG00000257951, ENSG00000257221, SSH1, SVOP, ENSG00000279630,
RNA5SP372, UNG, UBE3B, RNU4-32P, RN7SL441P, ANKRD13A, ENSG00000280426, AC007546.1, IFT81, RPL31P49, RAD9B, ENSG00000278993, TCTN1, MYL2, MIR6760, BRAP, ALDH2, ENSG00000244060, NAA25, HECTD4, PTPN11, OAS2, TPCN1, SLC8B1, SDSL,
AC009731.1, AC026765.2, AC009804.2, AC008125.1, AC078880.4, AC078880.2, ENSG00000290033, AC083806.2, NOS1, SUDS3, AC026367.3, HSPB8, LINC00934, MIR1178, COX6A1, ENSG00000111780, TRIAP1, GATC, DYNLL1, NRAV, CABP1, ACADS, AC084018.2, DDX55, TCTN2,
AC068790.7, AC068790.4, ENSG00000256827, ENSG00000279071, AC073593.2, RPL22P19, ENSG00000279233, LINC02359, LINC02347, LOC121296, AC079949.1, AC079949.5, ENSG00000256292, ENSG00000279952, AC025252.1, LINC02411, LINC02393, AC140121.1, LINC02368, AC023595.1, AC117373.1, AC063926.1, ENSG00000279976, ENSG00000230294, AC073578.2,
ENSG00000279455, ULK1, AC148477.2, ENSG00000279113, ENSG00000279023, ENSG00000280311, ANKLE2, ENSG00000278949, ZNF605, ZNF891, ENSG00000256825, ZNF268, MPHOSPH8, ENSG00000226352, RN7SL166P, ENSG00000289235, MIR4499, CRYL1, SAP18, LOC124900339, ENSG00000271250, ENSG00000233405, ENSG00000230022, LINC00540, LOC124903134,
ENSG00000196593, RPL34P27, ENSG00000279550, ATP8A2, RN7SL741P, ENSG00000234706, RBBP8P2, MTIF3, FLT3, ENSG00000235115, UBL3, ENSG00000215049, AL353648.1, TEX26-AS1, TEX26-AS2, AL138708.1, N4BP2L1, ATP8A2P2, ENSG00000230300, AL139081.1, LOC124900343, CCNA1, ENSG00000215486, ENSG00000228825, SUPT20H,
ENSG00000274549, RN7SKP1, ENSG00000236354, ENSG00000229437, STOML3, COG6, ENSG00000230710, ENSG00000211491, SLC25A15, RNU6-74P, VWA8, VWA8-AS1, TNFSF11, ZDHHC4P1, ENSG00000226519, ENSG00000139656, MIR8079, AL589745.2, GTF2F2, RNA5SP27, OR7E101P, HTR2A, AL138962.1, ENSG00000224510, RB1,
MLNR, ENSG00000274878, ENSG00000273612, AL158195.1, GUCY1B2, SERPINE3, MIR4703, ENSG00000290490, ENSG00000291255, ENSG00000250299, ENSG00000273784, ENSG00000237092, LINC00558, LINC00458, LOC124903233, ENSG00000275071, ENSG00000228611, LINC02338, RNY4P29, DNAJA1P1, ENSG00000271190, LINC00434, MIR3169, LINC00376, AL445238.2,
ENSG00000237849, AL158038.1, MIR548X2, AL160254.1, LINC00364, RPL37P21, LINC00348, H3P36, DACH1, RPL21P110, BORA, MZT1, LINC00393, ENSG00000228295, KLF12, ENSG00000235532, RNY1P5, LOC100288208, ENSG00000226240, LINC00347, ENSG00000223880, LMO7-AS1, ENSG00000284809, AC000403.1, ACOD1,
AC001226.1, LOC124903185, SCEL-AS1, SPTLC1P5, RNY3P3, POU4F1, AL136442.1, LINC00382, AL158064.1, DPPA3P3, RNU6-67P, SLITRK1, MTND5P3, ENSG00000233349, AL160154.1, AL360267.1, AL445647.1, AL355677.1, LINC01047, RPL7L1P1, LINC00559, ENSG00000234625, MIR92A1, GPC5, ENSG00000282993,
GPC6, AL160159.1, ENSG00000224394, DCT, DNAJC3, MTND5P2, MIR4501, ENSG00000234267, RN7SKP8, ENSG00000218502, GPR18, ENSG00000203441, AL139035.2, PCCA, ENSG00000274605, RPL15P18, ENSG00000237082, RNU1-24P, RNY1P2, ENSG00000279702, ENSG00000286929, ENSG00000275502, AL359745.1, RNA5SP38, ARGLU1,
ENSG00000272274, AL163534.1, AL354741.1, AL445649.1, AL136964.1, ABHD13, AL138694.1, LINC00676, RN7SL783P, MIR8073, CARS2, AL353704.2, ARHGEF7-AS2, SALL4P4, AL356740.2, PROZ, ENSG00000233613, AL442125.1, TFDP1, TMEM255B, BX072579.1, ENSG00000229723, ENSG00000196383, ENSG00000258806, RNASE10,
RNASE9, ENSG00000259060, RPS26P9, EGILA, RNASE7, ENSG00000258722, LINC00641, AL161747.2, SALL2, TRAV1-1, TRAV5, TRDV1, TRAV24, TRAV25, TRAV30, TRAV34, ENSG00000259068, TRAV40, TRDV2, TRAJ58, TRAJ49, TRAJ48, TRAJ45, TRAJ44, TRAJ32,
TRAJ25, TRAJ24, TRAJ23, TRAJ17, TRAJ11, TRAJ10, MMP14, HAUS4, ENSG00000289968, HOMEZ, ENSG00000289973, ENSG00000157306, ZFHX2, AP1G2, LOC105370409, AL136419.2, AL136295.2, CHMP4A, ENSG00000254692, RABGGTA, AL096870.6, AL096870.8, LTB4R2, LTB4R, AL161663.2,
ENSG00000257179, AL079343.1, MIR4307, LINC00645, AL139023.1, ENSG00000258282, RPS6P24, SYF2P1, RPL27P1, MIR624, AL136298.1, RPL23AP8, RPL23AP70, ENSG00000289098, SFTA3, NKX2-8, AL079304.1, SLC25A21, RNU6-886P, LINC00517, AL392023.1, LINC00639, ENSG00000286123, ENSG00000258901, LRFN5,
SNORD127, RNU6-552P, LINC00871, MDGA2, RNA5SP384, AL139099.2, ENSG00000259155, POLE2, KLHDC1, RN7SL3, MIR6076, ENSG00000289531, AL118556.1, AL606834.1, ENSG00000258711, AL358334.4, LINC00640, RNU6-301P, ENSG00000261208, ENSG00000258802, ENSG00000258503, AL352979.2, ENSG00000289523, LGALS3, ENSG00000279392,
ENSG00000271180, RPL34P28, ENSG00000258469, LOC101927690, AL161757.2, AP5M1, EXOC5, NAA30, ENSG00000258782, RTN1, ENSG00000258556, ENSG00000258764, ENSG00000258952, ENSG00000258445, CDC50B, ENSG00000258989, PRKCH-AS2, ENSG00000259093, AL049871.1, AL136038.2, PPP1R36, ENSG00000276116, ARG2, RPL7AP5, RPL12P7,
GALNT16, AL359317.1, AL133445.2, LOC124900353, RPL7AP6, LOC646548, SLC8A3, TTC9, TTC9-DT, ENSG00000259115, SNORD56B, SIPA1L1, MIR7843, ACOT2, ENSG00000279026, AC005225.2, MIR4505, BBOF1, LOC100419503, METTL5P1, RPS6KL1, EIF2B2, ENSG00000119660, RNA5SP387, ENSG00000280494,
ERG28, GPATCH2L, ESRRB, AC007686.4, LINC02289, TMEM63C, GSTZ1, SPTLC2, ENSG00000258917, ADCK1, AC009396.2, AC009396.1, AF123462.1, AL356807.1, LOC100421611, LINC00911, KCNK10, SPATA7, TTC8, AL357093.1, ENSG00000258380, AL137230.1, AL512791.1, AL139193.1, ENSG00000287663,
GPR68, AL135818.1, ENSG00000258446, CCDC88C-DT, PPP4R3A, AL133240.1, LINC02833, ITPK1, OTUB2, IFI27, SERPINA10, SERPINA1, LOC105370635, AL132990.1, AL049839.3, ENSG00000258805, DICER1-AS1, ENSG00000287111, CLMN, LINC02292, SNHG10, SCARNA13, ENSG00000259084, TCL1A, ENSG00000258793,
AK7, LINC01550, ENSG00000235785, AL160313.1, RNU1-47P, YY1, AL157871.5, MIR6764, ENSG00000258666, ENSG00000258620, SNORD112, SNORD113-1, SNORD113-2, SNORD113-8, ENSG00000200832, SNORD114-10, SNORD114-9, SNORD114-31, SNORD114-30, MIR494, MIR1193, MIR495, MIR543, MIR154, AL355836.4,
AL359682.1, ENSG00000259013, CINP, TECPR2, TNFAIP2, ENSG00000289917, CDCA4, JAG2, ENSG00000254279, RPS8P1, IGHVIII-2-1, IGHV1-12, IGHV3-29, IGHV3-63, IGHV3-79, ENSG00000279628, MIR1268A, CYFIP1, AC126407.1, ENSG00000260232, ENSG00000214265, SNURF, SNORD64, PWAR5, SNORD115-46,
AC100774.1, ATP10A-DT, GABRG3, AC021979.1, AC021979.3, AC021979.2, ENSG00000256951, ENSG00000291058, APBA2, AC174469.1, ENSG00000259845, RNU6-466P, LINC02352, OTUD7A, CHRNA7, AC010809.2, AC009268.3, AVEN, ENSG00000243094, ENSG00000280396, MIR3942, LINC02853, AC013640.1, ENSG00000259280, MIR8063,
TMCO5A, LINC01852, ENSG00000259192, RASGRP1, LOC105370781, LOC105370941, LOC105370787, AC021755.3, PHGR1, RPUSD2, PPP1R14D, RHOV, ENSG00000274798, ENSG00000285920, NDUFAF1, RPAP1, LOC105370791, ENSG00000270702, MIR627, VPS39, ENSG00000261002, TMEM62, EPB42, TGM7, MAP1A,
RNU6-610P, PDIA3, GOLM2, ENSG00000250130, AC090519.2, EIF3J, EIF3J-DT, SPG11, TRIM69, RNU6-966P, DUOXA1, AC051619.6, COXFA4L3, AC091074.3, RNU6-1014P, ENSG00000222343, AC084882.1, SEMA6D, ENSG00000287439, MYEF2, AC022467.1, ENSG00000259500, RN7SL307P, ENSG00000259531, RLIMP3,
ATP8B4-AS1, SLC27A2, AHCYP7, ENSG00000259378, MIR7973-1, MIR7973-2, AC066613.1, TMOD3, ENSG00000259201, MAPK6, LEO1, ENSG00000259669, LOC105370829, CCPG1, PIERCE2, DNAAF4, DNAAF4-CCPG1, ENSG00000259180, ENSG00000259369, AC090517.2, ENSG00000225625, ENSG00000261265, RPS13P7, ENSG00000259285, AC092757.3,
AC092756.1, FOXB1, ENSG00000289162, ENSG00000259558, ANXA2, ENSG00000286457, ENSG00000259466, ENSG00000260375, ENSG00000291257, ENSG00000291227, AC126323.5, TLN2-AS2, ENSG00000259370, CA12, ENSG00000259589, MIR422A, SNX1, PLEKHO2, ENSG00000249240, ENSG00000279268, SLC24A1, INTS14, AC055855.1, ENSG00000243404, AC116913.1,
MAP2K5-DT, SKOR1, ENSG00000271232, ENSG00000289998, ANP32A, AC087639.2, AC027088.5, PAQR5, PAQR5-DT, AC021818.1, AC026583.1, LINC02204, ENSG00000278408, MYO9A, PARP6, AC079322.1, ADPGK-AS1, ENSG00000259440, ENSG00000260469, TBC1D21, ENSG00000260624, PML, ENSG00000287543, CCDC33-AS1, SEMA7A,
CSK, MIR4513, SCAMP2, AC105137.2, ENSG00000260165, UBE2Q2, FBXO22, TSPAN3, ENSG00000214646, AC104758.2, CIB2, ENSG00000259562, SKIC8, AC090607.5, ENSG00000259555, ENSG00000290426, ENSG00000260674, RNU6-667P, ST20, CTXND1, ARNT2-DT, TLNRD1, ENSG00000277782, RNU1-77P, RPS17,
ENSG00000278013, ENSG00000284803, SNHG21, AC105339.6, SCARNA15, FSD2, BNC1, ENSG00000176700, SEC11A, ALPK3, LOC124900361, NIFKP8, ENSG00000291212, AC087286.1, MIR1276, ENSG00000259195, ENSG00000259608, AGBL1, ENSG00000259734, RNU6-185P, NTRK3-AS1, NTRK3, MRPS11, MRPL46, DET1,
ENSG00000173867, LINC01586, MIR1179, ACAN, ABHD2, AC013565.3, ENSG00000259699, FANCI, POLG, POLG-DT, PLIN1, MESP1, MESP2, MIR5094, ENSG00000280377, IDH2, ENSG00000259685, GABARAPL3, ENSG00000259746, BLM, CRTC3-AS1, HDDC3, ENSG00000258665, ENSG00000275929, ST8SIA2,
ENSG00000258739, AC091544.2, ENSG00000259064, AC091544.7, ENSG00000258741, AC106028.3, ENSG00000288991, ENSG00000257060, AC110023.1, AC103996.3, LINC01581, LINC00924, AC087477.3, AC087477.4, ENSG00000259340, RN7SL677P, AC026523.3, ENSG00000251209, LOC124903585, AC118658.1, HSP90B2P, LINC02244, AC015660.2, ENSG00000259430, ENSG00000279588,
AC015712.7, CHSY1, SELENOS, SNRPA1, SNRPA1-DT, AC090164.3, RNU6-807P, OR4F15, DDX11L10, POLR3K, SNRNP25, HBAP1, HBA2, ENSG00000206168, ENSG00000286901, DECR2, RAB11FIP3, METTL26, MCRIP2, WDR90, ENSG00000228201, CCDC78, AL031716.1, PRSS29P, UNKL-AS1,
UNKL, ENSG00000260051, TMEM204, ENSG00000280062, AL133297.1, LOC105371046, MSRB1, NDUFB10, TBL3, ENSG00000277602, SYNGR3, RAB26, ECI1, ABCA3, MIR6768, ATP6V0C, ENSG00000259784, ENSG00000260565, ZG16B, ENSG00000289222, ENSG00000289281, ZNF200, SLX4, DNASE1, ADCY9,
ENSG00000262471, LOC105371062, GLIS2, CORO7-PAM16, CORO7, DNAJA3, AC012676.3, MGRN1, ENSG00000266994, AC020663.2, METTL22, CARHSP1-DT, HAPSTR1, AC087190.3, ENSG00000283221, GRIN2A, AC027277.1, LINC01290, NUBP1, ENSG00000289073, PRM3, LOC124900380, ENSG00000262636, ENSG00000260488, AC007601.2,
AC131391.1, CPPED1, AC009134.1, U95743.1, AC010401.2, PARN, RNU7-125P, PLA2G10BP, NTAN1, SPRING1P3, ENSG00000279490, ENSG00000279415, ENSG00000259929, AC091489.1, AC130456.1, AC002550.2, ACSM2A, ACSM2B, LOC100887080, THUMPD1, RNU6-944P, LOC105371123, ABCA15P, ENSG00000283421, UQCRC2,
AC092119.2, MOSMO, AC092119.3, AC092338.1, OTOAP1, AC127459.1, NDUFAB1, PALB2, DCTN5, AC008731.1, RN7SL557P, AC008741.1, ZKSCAN2, ZKSCAN2-DT, AC002551.1, GSG1L, XPO6, SGF29, AC020765.2, SULT1A2, SULT1A1, NFATC2IP, SPNS1, ENSG00000261067, ENSG00000260908,
ENSG00000284649, AC009093.6, SLC7A5P1, ENSG00000288632, ZG16, SEZ6L2, ASPHD1, TMEM219, TAOK2, LOC112694756, ALDOA, AC093512.1, MAPK3, ENSG00000261416, SNORA80C, ITGAL, ZNF768, ENSG00000278922, ENSG00000260678, ENSG00000288983, PHKG2, RNF40, CFAP119, ENSG00000260082, AC106886.3,
ENSG00000261487, AC135050.4, ZNF646, BCKDK, PRSS8, ITGAX, AC093520.1, VN1R65P, FRG2KP, VN1R67P, VN1R68P, ENSG00000214581, AC018558.1, ENSG00000269622, ENSG00000261239, SHCBP1, HDIP1, ENSG00000259983, ENSG00000279509, ENSG00000261369, ENSG00000260450, ENSG00000280189, HEATR3, ENSG00000259843, TENT4B,
LOC124900375, ENSG00000260031, MIR6771, BRD7, AC007493.2, LOC124903770, ENSG00000260249, RNA5SP426, AC025810.1, LINC02128, HNRNPA1L3, AC009039.1, ENSG00000260887, TOX3, AC026462.2, LINC03064, AC018553.2, AC109462.1, AC109462.2, RPL31P56, ENSG00000279030, ENSG00000279523, AC007495.1, GNAO1-DT, AMFR,
MT2A, AC026461.3, ENSG00000205361, ENSG00000291095, ENSG00000205360, MT1H, NUP93-DT, AC012181.1, ENSG00000260148, ENSG00000279019, ARL2BP, POLR2C, ENSG00000260828, AC018552.3, MTCH2P3, MIR6772, NDRG4, SETD6, ENSG00000289004, RPL12P36, DUXAP11, AC009081.1, AC092125.2, AC009110.1, ENSG00000279225,
ENSG00000260668, ENSG00000259846, AC092138.1, CKLF, CKLF-CMTM1, AC018557.1, MATCAP1, E2F4, FBXL9P, KCTD19, THAP11, NUTF2, DUS2, DDX28, AC020978.7, AC020978.4, SLC7A6OS, PRMT7, AC126773.3, AC099314.1, PDF, ENSG00000260371, NOB1, ENSG00000279815, ENSG00000279123,
CHST4, SNORA70D, ENSG00000279592, AC009127.1, PKD1L3, ENSG00000263311, AC009087.1, AC009075.1, RNU7-71P, AC116667.1, ENSG00000279120, LOHAN2, ENSG00000279100, AC009120.2, RFWD3, TMPOP2, FA2H, WDR59, ZFP1, AC009054.1, AC009163.4, AC009163.6, ENSG00000291051, ENSG00000260092, AC010528.1,
SNORD33, MIR4719, LOC105371354, ENSG00000280190, AC027279.2, MAF, LINC01229, MAFTRR, AC108097.1, C16orf46, ENSG00000245059, ENSG00000280182, AC009148.1, GAN, ENSG00000289067, MIR4720, ENSG00000279476, AC099524.1, AC092142.2, SDR42E1, RN7SKP190, LOC101928392, AC099506.3, ENSG00000261410, MIR3182,
CEDORA, ENSG00000260932, SLC38A8, ADAD2, ADAD2-AS1, RNA5SP433, AC010551.1, ENSG00000261471, USP10, AC025280.1, AC092275.1, AC018695.9, IRF8, AC009154.1, ENSG00000289423, AC106745.1, ENSG00000289336, AC136285.2, MAP1LC3B, AC010536.3, KLHDC4, AC010536.2, AC126696.1, ENSG00000260443, AC134312.6,
AC138512.1, ZFPM1-AS1, LOC101927793, ENSG00000256982, LOC128462377, FANCA, LOC124903889, VPS53, LOC101927727, ENSG00000280408, YWHAE, PITPNA-AS1, RPA1, SMYD4, RTN4RL1-AS1, LOC101927839, ENSG00000262333, ENSG00000212163, ENSG00000263345, SAMD11P1, RN7SL608P, RAP1GAP2, RAP1GAP2-AS1, ENSG00000261848, ENSG00000280268,
AC027796.1, ENSG00000263312, AC087292.1, ENSG00000262519, SMTNL2, RPS12P29, AC091153.4, TM4SF5, PLD2, ENSG00000230201, SCIMP, RABEP1, AC015727.1, AC004148.1, C1QBP, SMIM48, TXNDC17, KIAA0753, MED31, C17orf100, SPICP3, AC027763.2, BCL6B, SLC16A13, DLG4,
ELP5, CTDNEP1, TMEM95, AC026954.3, FGF11, CHRNB1, TNFSF12, TNFSF12-TNFSF13, SNORD10, RNF227, ENSG00000262492, GUCY2D, ENSG00000275011, RANGRF, SLC25A35, RNU7-43P, MFSD6L, AC087501.2, CFAP52, STX8, DHRS7C, RCVRN, GAS7, MYH8, MYH1,
SCO1, ADPRM, AC015908.4, ENSG00000263684, DNAH9, ZNF18, ENSG00000289910, MIR744, MYOCD, ARHGAP44, ARHGAP44-AS1, AC005303.1, AC005224.1, ENSG00000223544, FBXW10B, ZNF286A, ENSG00000255104, LOC105371559, ENSG00000227018, AC015922.3, TTC19, RNU6-314P, AC093484.4, RNASEH1P2, RNU6-405P,
AC022596.1, ENSG00000290980, ENSG00000128438, ENSG00000290698, PLD6, ACTG1P24, AC020558.2, RAI1, SMCR5, RPS2P57, AC087164.1, MIR6778, FBXW10, AC107982.3, ENSG00000262681, ENSG00000265916, MEIS3P2, HNRNPA1P19, ENSG00000264662, CCDC144NL, RNASEH1P1, ENSG00000266009, NATD1, AC068418.1, LINC02693,
UBBP4, AC132825.3, TBC1D3P5, RPS29P22, AC061975.7, LOC112267992, UNC119, AC024267.5, PHF12, AC024619.2, ENSG00000178082, ENSG00000239256, RNU6-711P, ABHD15, GIT1, AC104564.4, AC104564.5, AC104982.2, NSRP1, AC104984.2, hsa-mir-423, MIR423, MIR3184, AC104984.1, RNU6-1267P,
RNU6-990P, ENSG00000264943, AC127024.4, AC130324.3, TEFM, ADAP2, RNF135, AC138207.4, MIR4733HG, AC079915.1, RAB11FIP4, MIR4724, MIR365BHG, AC004253.2, LRRC37B, ENSG00000264300, SH3GL1P1, ENSG00000278867, ENSG00000264164, ENSG00000266718, AC079336.3, MYO1D-DT, SPACA3, ASIC2, ENSG00000265125,
AC024610.2, ENSG00000265614, ENSG00000264174, AC022903.1, CCT6B, ZNF830, Vault, ENSG00000267315, AC060766.4, ENSG00000267102, ENSG00000267745, SLFN13, SLFN12L, ENSG00000286030, AC015911.2, AP2B1, MMP28, CCL16, ENSG00000275688, CCL15, LOC101927369, GGNBP2, MRM1, LHX1-DT, LHX1,
LOC105371757, ARHGAP23, PCGF2, CWC25, MIR4727, ENSG00000244086, ENSG00000265428, CACNB1, RPL19, ENSG00000265460, FBXL20, AC005288.1, MED1, GSDMB, CASC3, KRT222, ENSG00000264058, KRT28, KRT39, KRTAP3-4P, KRTAP4-2, KRTAP9-10P, KRTAP29-1, TBC1D3P7, KRT42P,
ENSG00000278954, KLHL11, KAT2A, ENSG00000280295, AC099811.1, STAT5B, ENSG00000289579, MIR548AT, AC107993.1, ENSG00000280183, PLEKHH3, AC100793.2, ENSG00000267765, RAMP2, RAMP2-AS1, BECN1, MIR6781, PTGES3L-AARSD1, RUNDC1, PTGES3L, RNU6-1137P, ARL4D, LSM12, HDAC5, ASB16-AS1,
LOC124904153, GJC1, FAM187A, ENSG00000233483, MAP3K14, ARHGAP27, CRHR1, CR936218.1, KANSL1-AS1, WNT9B, ENSG00000262879, AC068234.3, AC040934.1, AC018521.3, AC018521.7, CDK5RAP3, LOC124904151, HOXB2, HOXB-AS1, MIR10A, HOXB8, HOXB13, CALCOCO2, ENSG00000270781, AC091133.1,
B4GALNT2, ENSG00000229944, MIR6165, AC006487.2, NXPH3, DLX3, ITGA3, ACSF2, RSAD1, MYCBPAP, AC021491.1, LUC7L3, ENSG00000279089, AC005823.2, LINC01982, ENSG00000227011, AC034268.2, ENSG00000263199, COX11, ENSG00000263096, ANKFN1, ENSG00000261882, ENSG00000243058, NOG, ENSG00000262623,
ENSG00000279281, CCDC182, OR4D2, AC005962.1, RN7SL716P, ENSG00000265415, VMP1, MIR21, ENSG00000267416, RPL32P32, ENSG00000213228, ENSG00000267678, AC005856.1, AC018628.2, POLRMTP1, RPL36AP47, TLK2, AC005821.2, ENSG00000272164, ENSG00000272383, LOC105371856, MAP3K3, LIMD2, AC127029.2, PRR29,
ERN1, POLG2, SMURF2, ENSG00000265298, ENSG00000265982, MIR6080, ENSG00000291117, ENSG00000266155, ENSG00000272346, ENSG00000280299, RGS9, MIR634, RNA5SP446, RNA5SP447, ENSG00000279361, RPL17P41, AC134407.1, ENSG00000267352, ARSG, MIR635, LINC01028, ENSG00000230258, KCNJ2, LINC02003, ENSG00000265469,
COG1, AC032019.2, BTBD17, AC064805.1, NHERF1, CDR2L, ENSG00000239607, MIF4GD, MIF4GD-DT, AC011933.4, SMIM5, RECQL5, SAP30BP, ITGB4, AC087289.4, SRP68, FOXJ1, AC068594.1, AC111170.1, LOC400622, TNRC6C, ENSG00000267624, ENSG00000279886, SCAT1, USP36,
LGALS3BP, CANT1, LINC02078, LINC01979, ENSG00000279259, ENSG00000280248, MIR4730, LOC101928855, AC127496.4, ENSG00000280351, AC027601.4, SLC38A10, ENSG00000289182, AC139530.1, ENSG00000262660, MRPL12, AC145207.2, GPS1, RFNG, SLC16A3, ENSG00000287737, SECTM1, CYBC1, AC132938.6, WDR45B,
ENSG00000279613, FN3K, ZNF750, AC130371.1, THOC1, ENSG00000263884, AP000915.2, TYMS, ADCYAP1, ENSG00000263551, AP005328.1, AP005057.1, ENSG00000286975, SMCHD1, AP005329.3, ENSG00000263460, MIR6718, ZBTB14, AP001496.1, AP005202.2, AP005210.1, ENSG00000266149, AP001094.2, RPS4XP19, TWSG1-DT,
ENSG00000264644, RN7SL862P, AP006219.3, ENSG00000263682, LOC105371993, MIR7153, ENSG00000267165, MPPE1, ENSG00000266995, RNU6-324P, TUBB6, SPIRE1, SEH1L, ENSG00000267656, AP002505.1, C18orf15, LDLRAD4, AP005131.2, AP005131.1, ZNF519, ENSG00000283294, AP006565.1, AP005242.3, ROCK1, ENSG00000263748,
AC015878.2, LOC124900410, GREB1L-AS1, ABHD3, RNU6-702P, SLC35D4, RMC1, ENSG00000279332, LINC01915, AC104961.1, MIR8057, ENSG00000263846, LOC105372035, AQP4, CDH2, AC006249.1, ENSG00000266296, AC117569.1, MIR302F, AC090506.1, DSG1, B4GALT6, AC017100.1, RNF138, ENSG00000265008,
AC011825.2, RNA5SP453, MEP1B, AC015563.1, AC009835.1, ENSG00000279074, FHOD3, AC015961.1, LINC01902, LINC01901, RIT2, AC100779.1, RNA5SP455, SETBP1-DT, AC021517.2, AC091151.1, SLC14A2, RNU6-1278P, AC018931.1, LOXHD1, RNU6-1131P, ENSG00000286583, ENSG00000279629, AC016866.2, AC100778.2,
SRP72P1, LIPG, ACAA2, ENSG00000267591, AC090246.1, CXXC1, RPL17P46, ME2, ENSG00000280098, LINC01917, MBD2, DYNAPP2, ENSG00000267647, AC009271.2, ENSG00000267146, LOC124904382, ST8SIA3, NARS1, LOC105372143, AC090236.2, ALPK2-AS1, ENSG00000267269, ENSG00000224161, ENSG00000267486, ENSG00000267497,
LOC105372155, AC113137.1, CDH20, ENSG00000260440, AC105094.2, RNF152, RELCH, RPL17P44, ENSG00000267487, AC022726.2, SERPINB10, LINC01538, ENSG00000275448, AC090358.1, CDH7, MIR5011, DSEL, DSEL-AS1, LOC100129135, LOC100131011, AC005909.1, AC026585.1, LINC01910, LINC01541, ENSG00000265352,
CBLN2, LINC02864, LOC124904358, AC090398.1, AC090398.2, AC116003.3, ENSG00000264116, AC009716.1, ENSG00000266312, ZNF236, ZNF236-DT, RPL26P35, ENSG00000266844, ENSG00000279811, AC093330.3, AC124254.2, RNA5SP461, AC091027.2, ENSG00000267628, LOC124904332, ENSG00000267287, RBFA, AC090360.1, RBFADN, PARD6G-AS1
